huh-7
Homo sapiens, Enrichr library NCI-60 Cancer Cell Lines

Set type: genes highly expressed in a cancer cell line relative to other lines
Resource: http://biogps.org/downloads/

Genes (414):
EIF4EBP2, RBM4, NR1H4, ALDH1A1, GATM, HIGD1A, CMPK1, CEBPA, CYP39A1, MAN1A1, OR2H2, DUSP9, YIF1A, PFKFB1, SLC2A8, ATP2B2, SMO, CCDC86, C8A, RNASE3, LPO, SLC7A10, POLR3F, E2F8, PPP6R2,
ZP2, SLCO4C1, AMT, GLDC, KCNA5, ORM1, H2AC4, GC, SLC43A1, PTPN2, HNRNPA3P1, B3GNT1, RAB1B, ADGRA3, ASGR2, MYCN, SKP2, NR0B2, TBC1D29P, DDB1, NIPSNAP1, CNGA1, NEU2, USP46, TTC12,
KLRG1, RAB8B, DNAJB9, ZNF444, FLRT3, PEBP1, CSHL1, UGT2B4, CLDN6, TTC33, RPS6KB2, RAB4A, NLRP1, COX5A, MOB3B, MTUS1, ZNF787, LGSN, SCNN1B, HPX, RGSL1, IQSEC1, THBS4, MYO1F, SLCO2B1,
AADAC, ACAT2, PLCB1, LARP4, HNF1A, MSI1, APOA2, BHMT2, ZCCHC4, TGIF2, PLAGL2, CDK10, SERPIND1, BBS1, AGFG2, RRBP1, USP14, GPATCH3, ISCA1, NUBPL, CCNJ, ACAA1, MBNL3, PCOTH, CCT6B,
CFHR2, SLC29A3, CEP76, FGF22, UNKL, RNF38, FGL1, FABP1, SCN11A, ALB, GPRC5D, SMARCD1, FGFR3, E2F1, H2BC9, PART1, CORO1B, LYZ, MMD, SEC61B, CA1, GPLD1, MTTP, RNF128, ARG1,
GON4L, CRCT1, ZNF91, SLC19A3, RPS6KA3, TACC1, GAMT, RRH, NFYA, GPER1, SUGP1, FGG, ELP1, DNAI2, ZNF35, TPT1P8, CYP3A43, RRP15, ENTPD5, SLC35D1, SDHAF3, ID1, SLC6A2, AFP, PRPF19,
ADCY1, ZNF821, VTN, GPC3, OMG, LIPC, MVD, TCAF1, STRN3, TMEM176A, FAM13A, LOC92973, ARHGAP6, CEP43, MGAT4A, VPS54, PLG, TRD, DCUN1D4, CFAP45, CTSE, MVK, SLC39A14, GLUD1, PPP1R1A,
UPF1, ACRV1, PSME4, C2orf72, DYNC1LI1, CAMK1G, LGALS14, FGB, ZNF281, TMX2, ITSN1, ABCA11P, GPX3, COL2A1, RGS3, MAOB, CAMK1, COBLL1, UBA5, APOC1, LGALS13, APOE, SULT2A1, CNNM3, RBP4,
AHSG, HMGCS1, NACA2, SEC23IP, MATN1, CCL13, SRGAP3, GABRR1, KNG1, ADAMTS12, NAT8, PRKAA1, APOA1, KCTD3, PC, PPID, ALDH1L1, RHD, SLC15A2, HSDL2, CHKA, DBI, CA6, SPACA1, A1CF,
DHX15, RHBDD3, EWSR1, ANGPTL3, RAD9A, FURIN, CCL20, PCGF3, NME6, EBP, SPTLC2, FRAT2, NID1, CAPN7, TEDAR, GBA3, METTL1, ATF2, DOC2B, HBS1L, CEMIP2, F13B, INPP5A, ZNF518A, CNOT2,
RNASE4, HNRNPUL2, NR5A2, UBE4B, C1orf174, UBP1, LOC90586, CAPN9, PRDM10, KDM2A, GAS2, BICDL1, FOXA2, KRTAP5-8, BRMS1, BCL2L1, RASL12, BMP2, DKK4, MASP1, ZSCAN5A, MBL2, TM4SF5, ITIH2, DENND5B,
RCAN3, PAH, AGPAT2, ARMC8, C1orf115, RCE1, HHEX, F5, SOAT2, PLA2G7, PPP1CA, MATN3, AGT, C5, UBE3A, OSBP, SLC35D2, BLTP3B, THNSL1, BAG4, PER2, DCAF10, OCLM, SIX2, PCBP2,
BRF2, ENPP2, ASL, SERPING1, ARPC4, DNAJC22, GGCX, ITGAM, SARDH, ACSBG2, BIN1, ARHGAP5, C11orf24, SCFD1, TTR, H2BC6, TMEM97, GH1, NAGLU, CCNC, DHCR7, TDRKH, AKR1D1, NPC1L1, VSNL1,
BANP, CPSF7, PSMD7, CD302, HGD, TOP6BL, PQBP1, MZF1, SLC35A2, PLAAT3, DBR1, HAL, ANKLE2, TIMM10, F2, CD24, CYP51A1, ACSL4, IDH1, DPP4, PRR14L, HLA-DOA, FGFR4, FRK, MEP1A,
APOB, WWP1, ZNF124, SPINK1, TTPA, HSD17B11, SCARB2, FADS2, KCNJ6, IL5RA, AMBP, ZNF552, GATA4, HNMT, LACTB2, HABP2, HNRNPD, SELENOP, ARID3A, MORC2, CLU, TF, SEC13, CCR6, NSFL1C,
SERPINA1, SRSF7, TSEN2, SHANK2, NR6A1, SLC6A11, SBF1, TSPAN6, HNF4A, SLCO1C1, MLN, ETFA, MYL2, CACFD1, TOLLIP, MSMO1, LIN7C, VCP, PCYT2, SCGN, NCAPG, CLP1, GLUD2, GSR, HIC2,
DPP3, RGN, FEZ2, PSPH, ABO, PTGIR, SLC29A2, LRP3, CCS, ADD1, GLYR1, HBEGF, MPHOSPH10, MRPL11
